Organism: Macaca mulatta
Source: Gene Ontology annotations
Aspect: molecular function
Evidence codes: IBA biological aspect of ancestor; IEA electronic annotation

Genes annotated directly (1):
- PGD: enables, IEA; IBA

GO term: phosphogluconate dehydrogenase (decarboxylating) activity
Catalysis of the reaction: 6-phospho-D-gluconate + NADP+ = D-ribulose 5-phosphate + CO2 + NADPH + H+.
Identifier: GO:0004616
Parent terms: is a oxidoreductase activity, acting on the CH-OH group of donors, NAD or NADP as acceptor
